P00058 mRNA splicing
Homo sapiens, miEAA, miRWalk Pathways mature

microRNAs (5):
hsa-miR-16-5p hsa-miR-186-5p hsa-miR-193a-3p hsa-miR-24-3p hsa-miR-30c-5p
